Organism: Homo sapiens
Source: Alliance of Genome Resources disease annotations
Evidence codes: IEA electronic annotation

Associated genes (6):
- HK3 (hexokinase 3): implicated via orthology, IEA based on GLK1 (Sce)
- HK1 (hexokinase 1): implicated via orthology, IEA based on GLK1 (Sce)
- HKDC1 (hexokinase domain containing 1): implicated via orthology, IEA based on GLK1 (Sce)
- ABCC8 (ATP binding cassette subfamily C member 8): implicated via orthology, IEA based on Abcc8 (Mmu), abcc8 (Dre)
- GCK (glucokinase): implicated via orthology, IEA based on GLK1 (Sce)
- HK2 (hexokinase 2): implicated via orthology, IEA based on GLK1 (Sce)

Further genes annotated to more specific terms (8):
CTNS, GLUD1, HADH, INSR, KCNJ11, SLC16A1, SLC25A33, SLC25A36

Disease: hyperinsulinemic hypoglycemia
A carbohydrate metabolic disorder that involves low blood glucose resulting from an excess of insulin.
Identifier: DOID:13317
Synonyms: autosomal recessive hyperinsulinism; familial hyperinsulinism with pancreatic nesidioblastosis; hyperinsulinemia hypoglycemia of infancy; hyperinsulinemic hypoglycemia of infancy; infancy hyperinsulinemia hypoglycemia; islet cell hyperplasia
Parent terms: is a hypoglycemia
Child terms with annotated genes: familial hyperinsulinemic hypoglycemia 7 (2); familial hyperinsulinemic hypoglycemia 4 (1); familial hyperinsulinemic hypoglycemia 3 (1); familial hyperinsulinemic hypoglycemia 6 (1); familial hyperinsulinemic hypoglycemia 2 (1); familial hyperinsulinemic hypoglycemia 1 (1); familial hyperinsulinemic hypoglycemia 5 (1); familial hyperinsulinemic hypoglycemia 8 (2)
